CA9
Homo sapiens, Harmonizome dataset Pathway Commons Protein-Protein Interactions

carbonic anhydrase IX. Carbonic anhydrases (CAs) are a large family of zinc metalloenzymes that catalyze the reversible hydration of carbon dioxide. They participate in a variety of biological processes, including respiration, calcification, acid-base balance, bone resorption, and the formation of aqueous humor, cerebrospinal fluid, saliva, and gastric acid. They show extensive diversity in tissue distribution and in their subcellular localization. CA IX is a transmembrane protein and is one of only two tumor-associated carbonic anhydrase isoenzymes known. It is expressed in all clear-cell renal cell carcinoma, but is not detected in normal kidney or most other normal tissues. It may be involved in cell proliferation and transformation. This gene was mapped to 17q21.2 by fluorescence in situ hybridization, however, radiation hybrid mapping localized it to 9p13-p12. [provided by RefSeq, Jun 2014] (NCBI Entrez Gene Database, 768)

Link: http://www.ncbi.nlm.nih.gov/gene/768
Set type: interacting protein
Association: protein-protein associations from low-throughput or high-throughput protein-protein interaction data
Measurement: association by data aggregation

Genes (33):
CDH1, IPO9, IPO4, XPOT, XPO5, RPS5, ATP5F1A, ACACA, CAND2, TNPO1, SAAL1, CAND1, SUMO4, HEATR3, IPO5, CTNNB1, FLOT1, XPO1, KPNA2, SRPRB, PRKACA, TNPO3, CSE1L, TAF1, CA2,
RTCB, HADHA, IPO7, CTNNA1, G3BP2, ATP5F1B, ATXN10, ATP4A
